Organism: Rattus norvegicus
Source: Rat Genome Database disease ontology annotations
Evidence codes: ISO sequence orthology

Genes annotated directly (4):
- Adamtsl4 (ADAMTS-like 4): ISO from ClinVar PMID:24802351
- Fbn1 (fibrillin 1): ISO from ClinVar PMID:10486319
- Tfap2a (transcription factor AP-2 alpha): ISO from ClinVar PMID:25741868
- Cbs (cystathionine beta synthase): ISO from ClinVar PMID:11553052

Further genes annotated to more specific terms (6):
Adamts17, Asph, Hspg2, Lrp2, Ltbp2, Sos1

Disease: lens subluxation
Incomplete rupture of the zonule with the displaced lens remaining behind the pupil. In dislocation, or complete rupture, the lens is displaced forward into the anterior chamber or backward into the vitreous body. When congenital, this condition is known as ECTOPIA LENTIS.
Identifier: DOID:11364
Synonyms: lens dislocation; Lens Dislocation and Subluxation; Lens Dislocations; lens subluxations; subluxation of lens
Parent terms: is a lens disease
Child terms with annotated genes: Ectopia Lentis (8)
